late endosome lumen
Schizosaccharomyces pombe, Gene Ontology annotations

The volume enclosed by the membrane of a late endosome.

Identifier: GO:0031906
Parent terms: is a endosome lumen; part of late endosome
Aspect: cellular component
Evidence codes: EXP inferred from experiment

Genes annotated directly (1):
- isp6 (vacuolar serine protease Isp6): is active in, EXP PMID:31341193
